# decreased cellular lysophosphatidylethanolamine level

Organism: Schizosaccharomyces pombe
Source: PomBase single-locus phenotype annotations

A cell phenotype observed in the vegetative growth phase of the life cycle in which the amount of lysophosphatidylethanolamine level measured in a cell is lower than normal.

Genes whose perturbation gives this phenotype (1):
- mga2 (IPT/TIG ankyrin repeat-containing transcription regulator): mga2delta (deletion, Substance quantification) PMID:27053105

Identifier: FYPO:0005592
Synonyms: decreased cellular lysophosphatidylethanolamine level during vegetative growth; reduced cellular lysophosphatidylethanolamine level
Parent terms: is a decreased level of substance in cell during vegetative growth
